Organism: Homo sapiens
Source: Harmonizome dataset Pathway Commons Protein-Protein Interactions
Set type: interacting protein
Association: protein-protein associations from low-throughput or high-throughput protein-protein interaction data
Measurement: association by data aggregation

Genes (22):
AFDN, APP, BDNF, BRAF, CALM1, GRB2, HRAS, NGF, NTF3, NTF4, NTRK1, NTRK2, NTRK3, PLXNB3, POU4F1, RAB5A, RALGDS, RGL1, RLF, SOS1, SRPK2, VCL

Set: RIT2
Ras-like without CAAX 2. RIN belongs to the RAS (HRAS; MIM 190020) superfamily of small GTPases (Shao et al., 1999 [PubMed 10545207]).[supplied by OMIM, Mar 2008] (NCBI Entrez Gene Database, 6014)
Link: http://www.ncbi.nlm.nih.gov/gene/6014
